Organism: Drosophila melanogaster
Source: Alliance of Genome Resources disease annotations
Evidence codes: IEA electronic annotation

Associated genes (1):
- p53 (p53): implicated via orthology, IEA based on TP53 (Hsa)

Further genes annotated to more specific terms (24):
- ClC-a (Chloride channel-a)
- CG12069 (uncharacterized protein)
- Spn75F (Serpin 75F)
- Pka-R1 (Protein kinase, cAMP-dependent, regulatory subunit type 1)
- Irk1 (Inwardly rectifying potassium channel 1)
- Galphas (G protein alpha subunit s)
- NKCC (sodium potassium chloride cotransporter)
- Pde11 (Phosphodiesterase 11)
- Su(var)3-3 (Suppressor of variegation 3-3)
- Ncc69 (sodium chloride cotransporter 69)
- CG8916 (uncharacterized protein)
- Dop2R (Dopamine 2-like receptor)
- Pde8 (Phosphodiesterase 8)
- Irk3 (Inwardly rectifying potassium channel 3)
- Pka-C2 (Protein kinase, cAMP-dependent, catalytic subunit 2)
- Rnb (R and B)
- CG31928 (uncharacterized protein)
- Pka-C1 (Protein kinase, cAMP-dependent, catalytic subunit 1)
- Ca-alpha1T (Ca[2+]-channel protein alpha[[1]] subunit T)
- sro (shroud)
- CG31661 (uncharacterized protein)
- MAGE (MAGE)
- CG31926 (uncharacterized protein)
- ema (endosomal maturation defective)

Disease: adrenal cortex disease
An adrenal gland disease that is located in the adrenal cortex.
Identifier: DOID:3952
Synonyms: adrenal cortex diseases
Parent terms: is a adrenal gland disease
Child terms with annotated genes: primary pigmented nodular adrenocortical disease (6); adrenal cortical hypofunction (1); adrenal gland hyperfunction (18); Adrenal Cortex Neoplasms (4)
